Transcription factor: TWIST2 (twist family bHLH transcription factor 2)
Species: Homo sapiens
Database: DoRothEA, low-confidence levels D and E
Confidence scale: A (highest, curated) to E (lowest, predicted from motifs or co-expression)

Confidence D, negative mode of regulation (11):
CDH2, ERBB3, F2R, ILK, MYB, NF1, PFDN4, RAP1A, RBL2, RUNX2, SRPX

Confidence D, positive mode of regulation (14):
AKR1C2 ATM CD44 CDH1 CTPS1 DKK1 FN1 FOS GDF15 ICAM1 ITGB1 MMP2 NR2F1 POSTN
